Curated Gene Ontology annotations of one organism
Evidence codes: EXP inferred from experiment; IDA direct assay; ISS sequence or structural similarity

extracellular region (cellular component, GO:0005576)
- P0DMB9 (Venom allergen 5): located in, EXP PMID:31923175
- C0HLL5 (Hyaluronidase B): located in, IDA PMID:31923175
- C0HLL4 (Inactive hyaluronidase A): located in, IDA PMID:31923175
- P0DRB8 (Venom dipeptidyl peptidase 4): located in, EXP PMID:37999519
- C0HLL3 (Phospholipase A1): located in, EXP PMID:31923175

venom-mediated disruption of extracellular matrix in another organism (biological process, GO:0044523)
- C0HLL5: involved in, ISS

IgE binding (molecular function, GO:0019863)
- C0HLL5: enables, ISS
- C0HLL4: enables, ISS

dipeptidyl-peptidase activity (molecular function, GO:0008239)
- P0DRB8: enables, ISS

hyalurononglucosaminidase activity (molecular function, GO:0004415)
- C0HLL5: enables, ISS

Organism: Vespa velutina
